Organism: Caenorhabditis elegans
Source: WormEnrichr library Phenotypes WormBase 2018
Set type: genes associated with a phenotype

Genes (12):
- K06A5.2 (DUF389 domain membrane protein)
- kca-1 (Kinesin Cargo Adaptor)
- Y110A7A.9 (WD repeat-containing protein 11;WD_REPEATS_REGION domain-containing protein)
- bir-1 (Chromosomal passenger complex protein bir-1)
- cdc-48.1 (Transitional endoplasmic reticulum ATPase homolog 1)
- mei-1 (Meiotic spindle formation protein mei-1)
- air-2 (Aurora/IPL1-related protein kinase 2)
- M04F3.6 (pseudo)
- cdc-25.1 (M-phase inducer phosphatase cdc-25.1)
- car-1 (Protein LSM14 homolog car-1)
- dhc-1 (Dynein heavy chain, cytoplasmic)
- cdc-48.2 (Transitional endoplasmic reticulum ATPase homolog 2)

Gene list: meiotic spindle defective early emb WBPhenotype:0001343
